Disease: migraine
Species: Mus musculus
Database: Alliance of Genome Resources disease annotations
Description: A brain disease that is characterized by moderate to severe headaches, nausea, extreme sensitivity to light and sound and intense unilaterial throbbing or pulsing.
Identifier: DOID:6364
Synonyms: abdominal migraine; abdominal migraines; acute confusional migraine; acute confusional migraines; cervical migraine syndrome; cervical migraine syndromes
Parent terms: is a Primary Headache Disorders
Child terms with annotated genes: Stormorken syndrome (2); migraine with aura (14); migraine without aura (4)
Evidence codes: IEA electronic annotation

Associated genes (18):
- Esr1 (estrogen receptor 1 (alpha)): implicated via orthology, IEA based on ESR1 (Hsa)
- Maoa (monoamine oxidase A): implicated via orthology, IEA based on MAOA (Hsa)
- Tnf (tumor necrosis factor): implicated via orthology, IEA based on TNF (Hsa)
- Cacna1a (calcium channel, voltage-dependent, P/Q type, alpha 1A subunit): implicated via orthology, IEA based on CACNA1A (Hsa), unc-2 (Cel)
- Mthfr (methylenetetrahydrofolate reductase): implicated via orthology, IEA based on MTHFR (Hsa)
- Cd40lg (CD40 ligand): marker via orthology, IEA based on CD40LG (Hsa)
- Phactr1 (phosphatase and actin regulator 1): implicated via orthology, IEA based on PHACTR1 (Hsa)
- Cacna1e (calcium channel, voltage-dependent, R type, alpha 1E subunit): implicated via orthology, IEA based on unc-2 (Cel)
- Kcnk18 (potassium channel, subfamily K, member 18): implicated via orthology, IEA based on KCNK18 (Hsa)
- Nos3 (nitric oxide synthase 3, endothelial cell): implicated via orthology, IEA based on NOS3 (Hsa)
- Fos (Fos proto-oncogene, AP-1 transcription factor subunit): marker via orthology, IEA based on Fos (Rno)
- Ednra (endothelin receptor type A): implicated via orthology, IEA based on EDNRA (Hsa)
- Htr7 (5-hydroxytryptamine (serotonin) receptor 7): implicated via orthology, IEA based on Htr7 (Rno)
- Trpv1 (transient receptor potential cation channel, subfamily V, member 1): implicated via orthology, IEA based on TRPV1 (Hsa)
- Calca (calcitonin/calcitonin-related polypeptide, alpha): marker via orthology, IEA based on Calca (Rno) | implicated via orthology, IEA based on CALCA (Hsa)
- Cacna1b (calcium channel, voltage-dependent, N type, alpha 1B subunit): implicated via orthology, IEA based on unc-2 (Cel)
- Nppb (natriuretic peptide type B): marker via orthology, IEA based on NPPB (Hsa)
- Mfn1 (mitofusin 1): marker via orthology, IEA based on Mfn1 (Rno)

Further genes annotated to more specific terms (15):
Atp12a, Atp1a1, Atp1a2, Atp1a3, Atp1a4, Atp4a, Dbh, Drd2, Eno2, Ldlr, Orai1, S100b, Scn1a, Stim1, Trpv3
